Organism: Homo sapiens
Source: miEAA, GO Annotations indirect mature

microRNAs (13):
- hsa-miR-187-3p
- hsa-miR-346
- hsa-miR-155-5p
- hsa-miR-21-5p
- hsa-miR-205-5p
- hsa-miR-124-3p
- hsa-miR-30b-5p
- hsa-miR-10a-5p
- hsa-miR-339-5p
- hsa-miR-127-3p
- hsa-miR-544a
- hsa-miR-9-5p
- hsa-miR-335-5p

microRNA set: negative regulation of mitotic cell cycle DNA replication (GO:1903464)
